# chemical compound accumulation: decreased (glutamate(1-))

Organism: Saccharomyces cerevisiae S288C
Source: Saccharomyces Genome Database phenotype annotations

Genes whose perturbation gives this phenotype (63):
- BUD31 (U2 snRNP complex subunit BUD31): null, systematic mutation set PMID:27693354
- SKM1 (putative serine/threonine protein kinase SKM1): null, systematic mutation set PMID:27693354
- GON7 (chromatin DNA-binding EKC/KEOPS complex subunit GON7): null, systematic mutation set PMID:27693354
- MRP10 (mitochondrial 37S ribosomal protein mS37 MRP10): null, systematic mutation set PMID:27693354
- SPT10 (Spt10p): null, systematic mutation set PMID:27693354
- YRR1 (Yrr1p): null, systematic mutation set PMID:27693354
- IME4 (mRNA (N6-adenosine)-methyltransferase): null, systematic mutation set PMID:27693354
- VPS30 (beclin 1): null, systematic mutation set PMID:27693354
- YBR174C: null, systematic mutation set PMID:27693354
- NPR3 (Npr3p): null, systematic mutation set PMID:27693354
- UGA1 (4-aminobutyrate transaminase): null, classical genetics PMID:23740823
- GCV3 (glycine decarboxylase subunit H): null, systematic mutation set PMID:27693354
- LTV1 (ribosome biogenesis protein LTV1): null, systematic mutation set PMID:27693354
- YCR006C (uncharacterized protein): null, systematic mutation set PMID:27693354
- ARP8 (Arp8p): null, systematic mutation set PMID:27693354
- HFA1 (acetyl-CoA carboxylase HFA1): null, systematic mutation set PMID:27693354
- ATG18 (phosphoinositide binding protein ATG18): null, systematic mutation set PMID:27693354
- BEM2 (GTPase-activating protein BEM2): null, systematic mutation set PMID:27693354
- APQ12 (Apq12p): null, systematic mutation set PMID:27693354
- UBA3 (NEDD8-activating protein UBA3): null, systematic mutation set PMID:27693354
- MDM10 (Mdm10p): null, systematic mutation set PMID:27693354
- CPR7 (peptidylprolyl isomerase CPR7): null, systematic mutation set PMID:27693354
- PDA1 (pyruvate dehydrogenase (acetyl-transferring) subunit E1 alpha): null, systematic mutation set PMID:27693354
- VBA5 (basic amino acid transporter): null, systematic mutation set PMID:27693354
- SSD1 (mRNA-binding translational repressor SSD1): null, systematic mutation set PMID:27693354
- CRD1 (cardiolipin synthase): null, classical genetics, intracellular levels of glutamate reduced by 35.8% relative to wt PMID:31672571
- UBA4 (Uba4p): null, systematic mutation set PMID:27693354
- MUB1 (MYND-type zinc finger protein MUB1): null, systematic mutation set PMID:27693354
- PDX1 (Pdx1p): null, systematic mutation set PMID:27693354
- RSM22 (tRNA methyltransferase RSM22): null, systematic mutation set PMID:27693354
- RPL11B (60S ribosomal protein uL5 RPL11B): null, systematic mutation set PMID:27693354
- SIT4 (type 2A-related serine/threonine-protein phosphatase SIT4): null, systematic mutation set PMID:27693354
- VAC14 (Vac14p): null, systematic mutation set PMID:27693354
- FAB1 (1-phosphatidylinositol-3-phosphate 5-kinase): null, systematic mutation set PMID:27693354
- HHY1 (Hhy1p): null, systematic mutation set PMID:27693354
- VPS38 (Vps38p): null, systematic mutation set PMID:27693354
- RIM1 (Rim1p): null, systematic mutation set PMID:27693354
- DBP7 (putative ATP-dependent RNA helicase): null, systematic mutation set PMID:27693354
- FLX1 (flavin adenine dinucleotide transporter FLX1): null, systematic mutation set PMID:27693354
- PIH1 (Pih1p): null, systematic mutation set PMID:27693354
- MRX14 (mitochondrial 54S ribosomal protein bL34m MRX14): null, systematic mutation set PMID:27693354
- AIM22 (putative lipoate--protein ligase): null, systematic mutation set PMID:27693354
- RPL23A (60S ribosomal protein uL14 RPL23A): null, systematic mutation set PMID:27693354
- ADH3 (alcohol dehydrogenase ADH3): null, systematic mutation set PMID:27693354
- RPL36B (60S ribosomal protein eL36 RPL36B): null, systematic mutation set PMID:27693354
- BRE5 (Bre5p): null, systematic mutation set PMID:27693354
- CKB2 (casein kinase 2 regulatory subunit CKB2): null, systematic mutation set PMID:27693354
- LPD1 (dihydrolipoyl dehydrogenase): null, systematic mutation set PMID:27693354
- LIP2 (lipoyl(octanoyl) transferase LIP2): null, systematic mutation set PMID:27693354
- RNR1 (ribonucleotide-diphosphate reductase subunit RNR1): null, systematic mutation set PMID:27693354
- GSH2 (glutathione synthase): null, systematic mutation set PMID:27693354
- OCA1 (putative tyrosine protein phosphatase OCA1): null, systematic mutation set PMID:27693354
- YNL324W: null, systematic mutation set PMID:27693354
- FIN1 (Fin1p): null, systematic mutation set PMID:27693354
- HEM14 (oxygen-dependent protoporphyrinogen oxidase): null, systematic mutation set PMID:27693354
- GLT1 (glutamate synthase (NADH)): null, systematic mutation set PMID:27693354
- YBR221W-A (uncharacterized protein): null, systematic mutation set PMID:27693354
- YGR069W: null, systematic mutation set PMID:27693354
- HSP12 (lipid-binding protein HSP12): null, systematic mutation set PMID:27693354
- PRO1 (glutamate 5-kinase): unspecified, classical genetics, decrease in the intracellular ratio of glutamate compared to wt PMID:32748014
- RTG2 (Rtg2p): null, systematic mutation set PMID:27693354
- MRPL25 (mitochondrial 54S ribosomal protein mL59 MRPL25): null, systematic mutation set PMID:27693354
- EMP24 (Emp24p): null, systematic mutation set PMID:27693354

Parent terms: is a chemical compound accumulation: decreased
